Organism: Homo sapiens
Source: Enrichr library Rare Diseases GeneRIF Gene Lists
Set type: genes associated with a disease
Resource: https://www.ncbi.nlm.nih.gov/gene/about-generif

Genes (72):
RHBDF1, AAGAB, ENPP1, RHBDF2, GJB2, KRT1, DSG1, CELA1, CYGB, EVPL, EDA, MPZ, ADAM17, KRTAP17-1, KRT9, LORICRIN, TP63, AQP5, KRT6B, AQP8, KRT6A, ERBIN, VPS33B, SNAP29, NIPAL4,
DSG4, MBTPS2, KRT14, SLURP1, SERPINB7, KRT17, DSG3, GJB6, SRD5A3, LIPH, STAT3, SASH1, SLC26A4, GJA1, KANK2, WNT10A, GJB3, CTSB, CTSC, PKP1, HRAS, HELZ, AQP2, KRT16, GJB4,
GRHL2, KRT10, POMP, DSG2, DSP, RSPO1, NFE2L2, KRTAP5-1, PRSS57, FECH, KRT6C, EDAR, TRPV3, COL14A1, NEK3, MAP2K2, KRT24, CHRNA7, HLA-DRB1, DSC2, TAT, JUP

Set: Meleda disease
